Gene list: 2-Acylglycerol-3-Phosphate O-acyltransferase Activity (GO:0047144)
Species: Homo sapiens
Database: Enrichr library GO Molecular Function 2026
Set type: genes annotated to a Gene Ontology molecular function
Resource: http://www.geneontology.org/

Genes (9):
- LPCAT1 (lysophosphatidylcholine acyltransferase 1)
- LPCAT4 (lysophosphatidylcholine acyltransferase 4)
- MBOAT2 (membrane bound glycerophospholipid O-acyltransferase 2)
- LPGAT1 (lysophosphatidylglycerol acyltransferase 1)
- LPCAT3 (lysophosphatidylcholine acyltransferase 3)
- LPCAT2 (lysophosphatidylcholine acyltransferase 2)
- MBOAT1 (membrane bound glycerophospholipid O-acyltransferase 1)
- CRLS1 (cardiolipin synthase 1)
- MBOAT7 (membrane bound acylglycerophosphatidylinositol O-acyltransferase MBOAT7)
